Splat_385, allen brain
Homo sapiens, Human Reference Atlas ASCT+B tables

Located in: hypothalamus
Organ: allen brain
References: Siletti, Kimberly et al. 2022. "Transcriptomic diversity of cell types across the adult human brain." bioRxiv. https://doi.org/10.1101/2022.10.12.511898; https://doi.org/10.1101/2022.10.12.511898

Gene markers (2):
- AR (androgen receptor)
- LMX1A (LIM homeobox transcription factor 1 alpha)
